Human papillomavirus type 69 E2
Homo sapiens, Enrichr library Virus-Host PPI P-HIPSTer 2020

Set type: human proteins that interact, or are predicted to interact, with a virus or viral protein
Resource: http://phipster.org/

Genes (60):
APP, ARHGEF4, ATM, B2M, BAG3, BRD4, BRDT, CD8A, CDK2, CSNK2A1, CTNNB1, EGFR, ELAVL1, EP300, ESR1, FN1, FXR2, GRB2, GSK3B, HNRNPA0, HNRNPA1, HNRNPA2B1, HNRNPA3, HNRNPDL, HSP90AA1,
LARP7, LILRB1, LRRK2, MSN, NPM1, PABPC1, PFAS, RB1, RBL1, RBL2, RBM25, RPL24, SFN, SRC, SRSF3, SRSF5, STAT1, STAT3, SUMO2, SYVN1, TARS1, TP53, TRIB3, TRIM28, U2AF2,
UBC, UBD, VARS1, VCAM1, YWHAB, YWHAE, YWHAG, YWHAH, YWHAQ, YWHAZ
